Organism: Macaca mulatta
Source: Gene Ontology annotations
Aspect: biological process
Evidence codes: IEA electronic annotation

Genes annotated directly (1):
- FZD7 (frizzled class receptor 7): involved in, IEA

GO term: negative regulation of ectodermal cell fate specification
Any process that restricts, stops or prevents a cell from specifying into an ectoderm cell.
Identifier: GO:0042666
Synonyms: down regulation of ectodermal cell fate specification; down-regulation of ectodermal cell fate specification; downregulation of ectodermal cell fate specification; negative regulation of ectoderm cell fate specification; suppression of ectoderm cell fate; suppression of ectodermal cell fate
Parent terms: is a negative regulation of cell fate specification; is a regulation of ectodermal cell fate specification
Regulates: negatively regulates ectodermal cell fate specification
